Set: PMC8346236-NIHMS1724355-supplement-6.xlsx-HBEC Up genes-Tead peaks-Upregulated Genes In HBEC siYapTaz With Tead Binding At Promoters
Species: Homo sapiens
Database: Enrichr library Rummagene signatures
Study: PMC8346236
Set type: gene sets mined from supplementary tables of open-access papers
Resource: https://rummagene.com/

Labelled up (28):
TRIB2, HIC2, DNMT3B, KSR1, SERPINB4, SERPINB3, TLE4, PDK2, IPCEF1, MECOM, HMOX1, FKBP7, SP100, HSD17B14, RIGI, FBLN5, CD38, ACKR3, IMPA2, DGAT2, EPHX1, HBP1, NCF4, GULP1, SLC5A5,
BMF, PLEKHH1, ETV1
